Phenotype: spermatocyte cell spectrosome
Species: Drosophila melanogaster
Database: FlyBase phenotype annotations (phenotypic class, or the anatomical structure affected)
Description: Spherical fusome found in spermatocyte cells.
Identifier: FBbt:00005410
Parent terms: is a spectrosome; is a male-specific anatomical entity; part of spermatid

Genes whose perturbation gives this phenotype (1):
- Phf7 (PHD finger protein 7): Phf7<ΔN2> PMID:22595675
